Organism: Homo sapiens
Source: Harmonizome dataset HMDB Metabolites of Enzymes
Set type: metabolite
Association: protein-metabolite associations by manual literature curation
Measurement: association by literature curation

Genes (39):
B3GALT5, B3GNT5, CD1A, CD1B, CD1C, CD1D, CD1E, CPTP, GBA2, GBGT1, GLTP, GLTPD2, GM2A, GPAA1, LBP, NPC2, PIGA, PIGB, PIGC, PIGF, PIGG, PIGH, PIGK, PIGL, PIGM,
PIGN, PIGO, PIGP, PIGQ, PIGS, PIGT, PIGU, PIGV, PIGW, PIGX, PIGY, PIGZ, PLEKHA8, PLEKHA8P1

Set: Ganglioside GM3 (d18:0/18:1(11Z))
Link: http://www.hmdb.ca/metabolites/HMDB11917
